# abnormal cementocyte lacuna morphology

Organism: Mus musculus
Source: Mouse Genome Informatics, Mammalian Phenotype annotations of single-gene genotypes

any structural anomaly of the small cavity within the cellular cementum that is occupied by a cementocyte cell body; cementocyte lacunae are described as larger and more irregular in size and shape (from oval to tubular) and with rougher walls than the typical ellipsoid osteocyte lacunae; occasionally, empty lacunae or lacunae containing more than one cell are observed in cellular cementum, not typically observed in osteocyte lacunae

Genes whose perturbation gives this phenotype (1):
- Dmp1 (dentin matrix protein 1): Dmp1<tm1Mis>/Dmp1<tm1Mis> PMID:18573980

Identifier: MP:0030555
Parent terms: is a abnormal cementocyte lacunocanalicular system morphology
